Organism: Homo sapiens
Source: Harmonizome dataset HuBMAP ASCT+B Annotations
Set type: cell type
Association: gene-cell type associations from curated genetic association studies
Measurement: association by various assays and literature curation

Genes (8):
ITGAX, DCX, MRC1, CD163, IL7R, CD68, CD14, HLA-DRA

Set: Kidney_CT1_M2-Macrophage
Link: http://purl.obolibrary.org/obo/CL_1000695
